Phenotype: Generalized papillary lesions
Species: Homo sapiens
Database: Human Phenotype Ontology gene annotations
Identifier: HP:0007482
Synonyms: Generalised papillary lesions
Parent terms: is a Generalized abnormality of skin

Genes with this phenotype in their diseases (1):
- HR (HR lysine demethylase and nuclear receptor corepressor): atrichia with papular lesions (OMIM:209500)
